# FAD transmembrane transporter activity

Organism: Rattus norvegicus
Source: Gene Ontology annotations
Aspect: molecular function
Evidence codes: IEA electronic annotation; ISO sequence orthology

Enables the directed movement of flavin-adenine dinucleotide (FAD) from one side of a membrane to the other. FAD forms the coenzyme of the prosthetic group of various flavoprotein oxidoreductase enzymes, in which it functions as an electron acceptor by being reversibly converted to its reduced form.

Genes annotated directly (2):
- Slc25a17 (solute carrier family 25 member 17): enables, IEA; ISO
- Slc25a32 (solute carrier family 25 member 32): enables, IEA; ISO

Identifier: GO:0015230
Synonyms: flavin adenine dinucleotide transmembrane transporter activity; flavin-adenine dinucleotide transmembrane transporter activity
Parent terms: is a nucleotide transmembrane transporter activity
